frizzled binding (GO:0005109)
Caenorhabditis elegans, WormEnrichr library GO Molecular Function GeneRIF Predicted zscore

Set type: genes predicted for the term from their co-expression with genes already linked to it

Genes (200):
mig-38, mls-2, hrpr-1, let-19, cnt-2, src-1, hil-3, scd-1, tsp-21, pha-4, osg-1, bath-9, hlh-14, set-16, sto-1, swsn-4, cdc-14, ntl-2.1, tres-1, chd-3, ncx-3, kal-1, F53B3.5, Y49A10A.2, swsn-1,
epg-7, F08G2.7, lin-66, hpk-1, K04B12.2, epc-1, syg-2, C40A11.2, mab-20, tam-1, mnp-1, ain-2, sdn-1, C16H3.3, cec-8, C05A9.2, dpy-21, T24B8.3, hmg-1.2, igcm-3, K01A2.3, chd-7, pqn-80, gei-4, exc-4,
hmg-11, cdh-4, mig-10, pqn-41, pix-1, lgl-1, bed-2, cdc-25.2, sex-1, pat-9, fbxc-51, ldb-1, T22B7.4, epn-1, C52B9.8, spc-1, ncam-1, arrd-4, citk-1, unc-62, EEED8.15, C08F1.10, his-24, cec-1, pkn-1,
dpy-22, C06A6.2, ced-11, alg-2, nra-3, hmg-1.1, cbp-1, T09B4.5, hmp-1, die-1, nlr-1, mec-8, flcn-1, rho-1, sup-37, unc-130, gei-8, ZK1053.4, clec-266, unc-84, cam-1, lsy-22, F31A3.5, efn-4, T26C12.3,
F53G2.1, vab-23, hil-2, F13C5.2, skr-21, ddr-2, zfp-1, W04A8.4, F20C5.6, atf-6, syd-2, W03G11.4, M03D4.4, cfz-2, C35E7.5, grdn-1, lam-3, inx-2, adr-1, egl-46, hst-3.2, F57G12.1, mig-15, crb-1, set-19,
magi-1, din-1, hmr-1, C06B8.7, pbrm-1, sax-3, spat-3, cyd-1, lron-11, C06E1.1, nsy-1, dlg-1, T23C6.4, ceh-20, C39B5.2, eya-1, inso-1, Y82E9BR.17, afd-1, F09C8.2, F33E2.5, ebax-1, tol-1, cht-1, sup-26,
sor-1, ptp-3, irx-1, mig-2, EEED8.2, chdp-1, F44F1.6, baz-2, cst-1, C05D9.7, R02D5.1, cav-1, ceh-86, bet-2, ain-1, mig-13, dgn-1, nova-1, swsn-7, pxd-1, ceh-27, efl-3, madd-2, ztf-6, dip-2,
nono-1, let-418, let-526, jmjd-3.1, K10C3.4, zip-7, ptrn-1, faxc-1, ten-1, his-72, inx-3, mbk-2, puf-9, egl-27, dpy-27, fbxc-40, coh-1, nhr-25, hrpa-1, htz-1, F52G3.1, F59C12.3, C07D10.5, elt-1, F46H5.4
